# PMC2665727__F5

Organism: Homo sapiens
Source: Harmonizome dataset PFOCR Pathway Figure Associations 2024
Set type: pathway
Association: protein-pathway associations extracted from figures in published literature
Measurement: association by literature curation

Ty retrotransposition cycle (Pathway Figure Optical Character Recognition, )

Genes (11):
- LSM5 (LSM5 homolog, U6 small nuclear RNA and mRNA degradation associated)
- LSM2 (LSM2 homolog, U6 small nuclear RNA and mRNA degradation associated)
- XRN1 (5'-3' exoribonuclease 1)
- LSM3 (LSM3 homolog, U6 small nuclear RNA and mRNA degradation associated)
- LSM1 (LSM1 homolog, mRNA degradation associated)
- LSM7 (LSM7 homolog, U6 small nuclear RNA and mRNA degradation associated)
- DCP2 (decapping mRNA 2)
- DBR1 (debranching RNA lariats 1)
- LSM6 (LSM6 homolog, U6 small nuclear RNA and mRNA degradation associated)
- LSM4 (LSM4 homolog, U6 small nuclear RNA and mRNA degradation associated)
- RAD52 (RAD52 DNA repair protein)

Study: PMC2665727
Link: https://pfocr.wikipathways.org/figures/PMC2665727__F5.html
